Compound: TNKS-2-IN-1
Species: Homo sapiens
Database: Probes & Drugs

Targets (5):
- PARP2 (poly(ADP-ribose) polymerase 2): biochemical pActivity 5.68
- TNKS (tankyrase): biochemical pActivity 5.96
- NLRP3 (NLR family pyrin domain containing 3): biochemical pActivity 5.3; cellular pActivity 5.3
- GUSB (glucuronidase beta): biochemical pActivity 4.7
- TNKS2 (tankyrase 2): cellular pActivity 6.59
